Organism: Candida albicans SC5314
Source: Gene Ontology annotations
Aspect: molecular function
Evidence codes: IBA biological aspect of ancestor

Genes annotated directly (1):
- CAALFM_C402670WA (beclin 1): enables, IBA

GO term: phosphatidylinositol 3-kinase binding
Binding to a phosphatidylinositol 3-kinase, any enzyme that catalyzes the addition of a phosphate group to an inositol lipid at the 3' position of the inositol ring.
Identifier: GO:0043548
Synonyms: phosphoinositide 3-kinase binding; PI3K binding
Parent terms: is a protein binding
